Organism: Homo sapiens
Source: Harmonizome dataset GO Biological Process Annotations 2023
Set type: biological process
Association: gene-biological process associations from curated gene annotations
Measurement: association by literature curation

Genes (8):
BMAL1 CDKN1A MAPK14 MAPKAPK5 PLA2R1 SIRT1 TP53 WNT16

Set: stress-induced premature senescence
A cellular senescence process associated with the dismantling of a cell as a response to environmental factors such as hydrogen peroxide or X-rays. (Gene Ontology, GO_0090400)
Link: http://amigo.geneontology.org/amigo/term/GO_0090400
